leptin-mediated signaling pathway (GO:0033210)
Mus musculus, miEAA, GO Annotations indirect mature

microRNAs (28):
mmu-miR-125a-5p mmu-miR-106b-5p mmu-miR-181a-5p mmu-miR-29b-3p mmu-miR-340-5p mmu-miR-34a-5p mmu-miR-22-3p mmu-miR-195a-5p mmu-miR-7b-5p mmu-miR-17-5p mmu-miR-124-3p mmu-miR-24-3p mmu-miR-138-5p mmu-miR-106a-5p mmu-let-7b-5p mmu-miR-204-5p mmu-miR-199a-5p mmu-miR-200a-3p mmu-miR-125b-5p mmu-miR-9-5p mmu-miR-149-5p mmu-miR-146b-5p mmu-miR-93-5p mmu-miR-362-5p mmu-miR-223-3p
mmu-miR-376b-3p mmu-miR-217-5p mmu-miR-20a-5p
